primary choana
Mus musculus, Alliance of Genome Resources curated wild-type expression

Identifier: EMAPA:17851
Parent terms: part of naris
Aspect: anatomical structure

Genes expressed here (4):
- Dusp6 (dual specificity phosphatase 6): (TS23, RNA in situ) PMID:21267068
- Lypd1 (Ly6/Plaur domain containing 1): (TS23, RNA in situ) PMID:21267068
- Rev3l (REV3 like, DNA directed polymerase zeta catalytic subunit): (TS22, RNA in situ) PMID:26068067
- Wrnip1 (Werner helicase interacting protein 1): (TS23, RNA in situ) PMID:21267068
